# GO0097193 intrinsic apoptotic signaling pathway

Organism: Homo sapiens
Source: miEAA, miRWalk GO mature

microRNAs (120):
hsa-let-7a-5p hsa-let-7b-5p hsa-let-7f-5p hsa-miR-1-3p hsa-miR-100-5p hsa-miR-103a-3p hsa-miR-106a-5p hsa-miR-106b-5p hsa-miR-10a-5p hsa-miR-10b-5p hsa-miR-122-5p hsa-miR-1229-3p hsa-miR-124-3p hsa-miR-125a-5p hsa-miR-125b-5p hsa-miR-1260b hsa-miR-1285-3p hsa-miR-130b-5p hsa-miR-132-3p hsa-miR-145-5p hsa-miR-146a-5p hsa-miR-146b-5p hsa-miR-148b-3p hsa-miR-149-5p hsa-miR-150-5p
hsa-miR-155-5p hsa-miR-15a-5p hsa-miR-16-5p hsa-miR-17-5p hsa-miR-181a-5p hsa-miR-182-5p hsa-miR-183-5p hsa-miR-186-5p hsa-miR-18a-3p hsa-miR-18a-5p hsa-miR-192-5p hsa-miR-193b-3p hsa-miR-196b-5p hsa-miR-19a-3p hsa-miR-19b-3p hsa-miR-200c-3p hsa-miR-208a-3p hsa-miR-208b-3p hsa-miR-20a-5p hsa-miR-20b-5p hsa-miR-21-5p hsa-miR-214-3p hsa-miR-215-5p hsa-miR-221-3p hsa-miR-222-3p
hsa-miR-23b-3p hsa-miR-24-3p hsa-miR-25-3p hsa-miR-26a-5p hsa-miR-26b-5p hsa-miR-27a-3p hsa-miR-27b-3p hsa-miR-28-5p hsa-miR-296-3p hsa-miR-296-5p hsa-miR-298 hsa-miR-299-5p hsa-miR-29a-3p hsa-miR-302a-3p hsa-miR-30a-5p hsa-miR-30c-5p hsa-miR-30d-5p hsa-miR-324-3p hsa-miR-324-5p hsa-miR-330-5p hsa-miR-335-5p hsa-miR-345-5p hsa-miR-34a-5p hsa-miR-363-3p hsa-miR-365a-3p
hsa-miR-372-3p hsa-miR-373-3p hsa-miR-374b-5p hsa-miR-375-3p hsa-miR-380-5p hsa-miR-421 hsa-miR-423-3p hsa-miR-423-5p hsa-miR-424-5p hsa-miR-425-5p hsa-miR-4326 hsa-miR-454-3p hsa-miR-484 hsa-miR-485-5p hsa-miR-503-5p hsa-miR-504-5p hsa-miR-505-5p hsa-miR-515-3p hsa-miR-519a-3p hsa-miR-519b-3p hsa-miR-519c-3p hsa-miR-519d-3p hsa-miR-519e-3p hsa-miR-520a-3p hsa-miR-520b-3p
hsa-miR-520h hsa-miR-572 hsa-miR-605-5p hsa-miR-608 hsa-miR-612 hsa-miR-615-3p hsa-miR-629-3p hsa-miR-639 hsa-miR-654-3p hsa-miR-657 hsa-miR-760 hsa-miR-877-3p hsa-miR-92a-3p hsa-miR-92b-3p hsa-miR-93-3p hsa-miR-93-5p hsa-miR-942-5p hsa-miR-96-5p hsa-miR-98-5p hsa-miR-99a-5p
